AADN04015473.1 1646 1707
Gallus gallus, miEAA, miRBase Cluster precursor

microRNAs (2):
- gga-mir-7445-2
- gga-mir-7445-1
